Organism: Homo sapiens
Source: Harmonizome dataset GO Molecular Function Annotations
Set type: molecular function
Association: gene-molecular function associations from curated gene annotations
Measurement: association by literature curation

Genes (10):
CDKN1B ENG SMAD1 SMAD2 SMAD3 SMAD4 SMAD5 SMAD6 SMAD7 SMAD9

Gene set: transforming growth factor beta receptor, cytoplasmic mediator activity
Activity of any of the molecules that transmit the signal from a TGF-beta receptor through the cytoplasm to the nucleus. (Gene Ontology, GO_0005072)
Link: http://amigo.geneontology.org/amigo/term/GO:0005072
